# Sns-kirre cell adhesion complex (SK-CAM)

Organism: Drosophila melanogaster
Source: FlyBase gene groups

Members (2):
- kirre (kin of irre)
- sns (sticks and stones)

Identifier: FBgg0001979
Parent terms: subgroup of Irm adhesion complexes (IRM-CAM)
